# vasp

Organism: Homo sapiens
Source: Harmonizome dataset GeneRIF Biological Term Annotations
Set type: biological term
Association: gene-biological term associations from literature-supported statements describing functions of genes
Measurement: association by literature curation

vasodilator-stimulated phosphoprotein. Vasodilator-stimulated phosphoprotein (VASP) is a member of the Ena-VASP protein family. Ena-VASP family members contain an EHV1 N-terminal domain that binds proteins containing E/DFPPPPXD/E motifs and targets Ena-VASP proteins to focal adhesions. In the mid-region of the protein, family members have a proline-rich domain that binds SH3 and WW domain-containing proteins. Their C-terminal EVH2 domain mediates tetramerization and binds both G and F actin. VASP is associated with filamentous actin formation and likely plays a widespread role in cell adhesion and motility. VASP may also be involved in the intracellular signaling pathways that regulate integrin-extracellular matrix interactions. VASP is regulated by the cyclic nucleotide-dependent kinases PKA and PKG. [provided by RefSeq, Jul 2008] (NCBI Entrez Gene Database, 7408)

Genes (27):
ABI1 ABL1 ACTA1 BAIAP2 CXCR2 ENAH EPS8 EVL F2R FBLIM1 GNA13 HIF1A IRAK1 LGALS1 LPAR1 LPAR2 LPAR3 MAP3K1 MIR610 NFKB1 NFKBIA P2RY12 PALLD PRKD1 RPS6KA1
TNF VASP
